Set: otic vesicle development (GO:0071599)
Species: Danio rerio
Database: FishEnrichr library GO Biological Process 2018
Set type: genes annotated to a Gene Ontology biological process

Genes (30):
ahi1, apc, atp1a1a, crbn, cul4a, dlx3b, dlx4b, esrrga, esrrgb, eya1, fgf10b, fgf3, fgf8a, foxi1, gsc, hoxb1b, mib1, nfe2, nherf1a, nono, pogza, psmd3, rgs18, sharpin, shrprbck1r,
sox10, supt6h, tfap2a, vdrb, wwc1
